mislocalized protein distributed in cell cortex during mitotic interphase
Schizosaccharomyces pombe, PomBase single-locus phenotype annotations

A cell phenotype in which a protein is detected abnormally distributed throughout the cell cortex during interphase of the mitotic cell cycle. The protein may normally be restricted to part of the cell cortex, or not normally located in the cell cortex at all.

Identifier: FYPO:0007179
Synonyms: mislocalised protein distributed in cell cortex during mitotic interphase; mislocalized protein distributed in cell cortex during interphase of mitotic cell cycle; mislocalized protein distributed in cell cortex during mitotic interphase during vegetative growth
Parent terms: is a mislocalized protein distributed in cell cortex

Genes whose perturbation gives this phenotype (1):
- cdc15 (F-BAR domain protein Cdc15): cdc15-140 (unknown, Not assayed or wild type, microscopy) PMID:31276301
